Organism: Canis lupus familiaris
Source: Gene Ontology annotations
Aspect: biological process
Evidence codes: IEA electronic annotation

Genes annotated directly (1):
- PNP (purine nucleoside phosphorylase): involved in, IEA

Further genes annotated to more specific terms (18):
A0A8I3NBQ2 ADA ADK ADSL ADSS1 AMPD1 AMPD2 AMPD3 APRT DCK DGUOK HPRT1 NAPRT NMNAT1 NMNAT3 PGM2 PRTFDC1 SLC25A51

GO term: purine-containing compound salvage
Any process that generates a purine-containing compound, any nucleobase, nucleoside, nucleotide or nucleic acid that contains a purine base, from derivatives of them without de novo synthesis.
Identifier: GO:0043101
Parent terms: is a metabolic compound salvage; is a purine-containing compound biosynthetic process
Child terms with annotated genes: purine ribonucleoside salvage (5); purine nucleotide salvage (18); purine nucleobase salvage (4)
